GO term: thioredoxin peroxidase activity
Species: Macaca mulatta
Database: Gene Ontology annotations
Description: Catalysis of the reaction: [thioredoxin]-dithiol + H2O2 = [thioredoxin]-disulfide + H2O.
Identifier: GO:0008379
Synonyms: thiol peroxidase activity; TPx activity; TrxPx activity
Parent terms: is a thioredoxin-dependent peroxiredoxin activity
Aspect: molecular function
Evidence codes: IEA electronic annotation

Genes annotated directly (2):
- PRDX3 (peroxiredoxin 3): enables, IEA
- PRDX1 (peroxiredoxin 1): enables, IEA
